Organism: Homo sapiens
Source: Harmonizome dataset HMDB Metabolites of Enzymes
Set type: metabolite
Association: protein-metabolite associations by manual literature curation
Measurement: association by literature curation

Genes (39):
- CD1E (CD1e molecule)
- PIGA (phosphatidylinositol glycan anchor biosynthesis class A)
- LBP (lipopolysaccharide binding protein)
- GBA2 (glucosylceramidase beta 2)
- NPC2 (NPC intracellular cholesterol transporter 2)
- PIGQ (phosphatidylinositol glycan anchor biosynthesis class Q)
- PIGB (phosphatidylinositol glycan anchor biosynthesis class B)
- PLEKHA8P1 (pleckstrin homology domain containing A8 pseudogene 1)
- PIGY (phosphatidylinositol glycan anchor biosynthesis class Y)
- CPTP (ceramide-1-phosphate transfer protein)
- PIGL (phosphatidylinositol glycan anchor biosynthesis class L)
- PIGS (phosphatidylinositol glycan anchor biosynthesis class S)
- PIGO (phosphatidylinositol glycan anchor biosynthesis class O)
- PIGP (phosphatidylinositol glycan anchor biosynthesis class P)
- PIGV (phosphatidylinositol glycan anchor biosynthesis class V)
- B3GNT5 (UDP-GlcNAc:betaGal beta-1,3-N-acetylglucosaminyltransferase 5)
- GLTPD2 (glycolipid transfer protein domain containing 2)
- GM2A (ganglioside GM2 activator)
- PIGT (phosphatidylinositol glycan anchor biosynthesis class T)
- GLTP (glycolipid transfer protein)
- CD1B (CD1b molecule)
- PIGK (phosphatidylinositol glycan anchor biosynthesis class K)
- CD1A (CD1a molecule)
- GBGT1 (globoside alpha-1,3-N-acetylgalactosaminyltransferase 1 (FORS blood group))
- PIGC (phosphatidylinositol glycan anchor biosynthesis class C)
- PIGM (phosphatidylinositol glycan anchor biosynthesis class M)
- PIGH (phosphatidylinositol glycan anchor biosynthesis class H)
- PIGN (phosphatidylinositol glycan anchor biosynthesis class N)
- PIGZ (phosphatidylinositol glycan anchor biosynthesis class Z (Gwada blood group))
- PIGF (phosphatidylinositol glycan anchor biosynthesis class F)
- GPAA1 (glycosylphosphatidylinositol anchor attachment 1)
- CD1C (CD1c molecule)
- PIGW (phosphatidylinositol glycan anchor biosynthesis class W)
- PIGX (phosphatidylinositol glycan anchor biosynthesis class X)
- PLEKHA8 (pleckstrin homology domain containing A8)
- PIGG (phosphatidylinositol glycan anchor biosynthesis class G (EMM blood group))
- CD1D (CD1d molecule)
- B3GALT5 (beta-1,3-galactosyltransferase 5)
- PIGU (phosphatidylinositol glycan anchor biosynthesis class U)

Gene set: Ganglioside GT2 (d18:0/20:0)
Link: http://www.hmdb.ca/metabolites/HMDB12028
